# TRA2A

Organism: Homo sapiens
Source: miEAA, NPInter mature

microRNAs (113):
hsa-miR-100-3p, hsa-miR-103a-2-5p, hsa-miR-106a-3p, hsa-miR-106b-3p, hsa-miR-107, hsa-miR-1197, hsa-miR-1224-3p, hsa-miR-125b-2-3p, hsa-miR-1276, hsa-miR-1305, hsa-miR-135b-5p, hsa-miR-136-3p, hsa-miR-138-1-3p, hsa-miR-138-2-3p, hsa-miR-142-3p, hsa-miR-143-3p, hsa-miR-144-3p, hsa-miR-154-3p, hsa-miR-186-3p, hsa-miR-188-3p, hsa-miR-18a-3p, hsa-miR-18b-5p, hsa-miR-194-5p, hsa-miR-202-3p, hsa-miR-204-3p,
hsa-miR-205-3p, hsa-miR-20b-3p, hsa-miR-211-3p, hsa-miR-2110, hsa-miR-2115-3p, hsa-miR-216a-3p, hsa-miR-217-5p, hsa-miR-218-1-3p, hsa-miR-300, hsa-miR-302a-3p, hsa-miR-302b-3p, hsa-miR-302c-3p, hsa-miR-302d-3p, hsa-miR-302e, hsa-miR-3120-3p, hsa-miR-3125, hsa-miR-3136-5p, hsa-miR-3148, hsa-miR-3152-3p, hsa-miR-3171, hsa-miR-323a-3p, hsa-miR-331-3p, hsa-miR-335-3p, hsa-miR-338-3p, hsa-miR-34a-3p,
hsa-miR-369-3p, hsa-miR-371a-3p, hsa-miR-372-3p, hsa-miR-373-3p, hsa-miR-374a-3p, hsa-miR-374b-3p, hsa-miR-374c-5p, hsa-miR-376a-3p, hsa-miR-376b-3p, hsa-miR-377-3p, hsa-miR-379-3p, hsa-miR-381-3p, hsa-miR-4277, hsa-miR-4280, hsa-miR-4307, hsa-miR-431-5p, hsa-miR-4310, hsa-miR-4328, hsa-miR-433-3p, hsa-miR-4330, hsa-miR-4735-5p, hsa-miR-4782-5p, hsa-miR-487a-3p, hsa-miR-488-3p, hsa-miR-491-3p,
hsa-miR-493-5p, hsa-miR-497-3p, hsa-miR-513b-5p, hsa-miR-519d-3p, hsa-miR-520a-5p, hsa-miR-520b-3p, hsa-miR-520c-3p, hsa-miR-520d-5p, hsa-miR-520e-3p, hsa-miR-520f-3p, hsa-miR-520g-3p, hsa-miR-520h, hsa-miR-526b-3p, hsa-miR-532-3p, hsa-miR-543, hsa-miR-545-3p, hsa-miR-548b-3p, hsa-miR-548p, hsa-miR-548t-5p, hsa-miR-548x-3p, hsa-miR-561-3p, hsa-miR-576-3p, hsa-miR-583, hsa-miR-606, hsa-miR-607,
hsa-miR-628-3p, hsa-miR-633, hsa-miR-655-3p, hsa-miR-665, hsa-miR-6835-3p, hsa-miR-6866-3p, hsa-miR-7-2-3p, hsa-miR-873-5p, hsa-miR-874-3p, hsa-miR-877-3p, hsa-miR-888-3p, hsa-miR-93-3p, hsa-miR-943
